# fructose 1,6-bisphosphate metabolic process

Organism: Sus scrofa
Source: Gene Ontology annotations
Aspect: biological process
Evidence codes: IBA biological aspect of ancestor; IEA electronic annotation

The chemical reactions and pathways involving fructose 1,6-bisphosphate, also known as FBP. The D enantiomer is a metabolic intermediate in glycolysis and gluconeogenesis.

Genes annotated directly (1):
- ALDOA (aldolase, fructose-bisphosphate A): involved in, IBA; IEA

Genes annotated directly: involved in, IBA (4):
PFKP, ALDOB, PFKM, PFKL

Identifier: GO:0030388
Synonyms: fructose 1,6-bisphosphate metabolism
Parent terms: is a organophosphate metabolic process; is a carbohydrate derivative metabolic process
